microRNA set: THAP2
Species: Homo sapiens
Database: miEAA, NPInter mature

microRNAs (8):
- hsa-miR-891b
- hsa-miR-380-3p
- hsa-miR-2054
- hsa-miR-1297
- hsa-miR-26a-2-3p
- hsa-miR-1226-3p
- hsa-miR-1279
- hsa-miR-26b-3p
